A1-7 lateral transverse muscle 1
Drosophila melanogaster, FlyBase phenotype annotations (phenotypic class, or the anatomical structure affected)

The most anterior of the lateral transverse muscles in each of embryonic/larval abdominal segments 1-7.

Identifier: FBbt:00058453
Synonyms: A1-7 LT1; A1-7 pet1; A1-7 pleural external transverse 1
Parent terms: is a A1-7 lateral transverse muscle; is a lateral transverse muscle 1
Child terms with annotated genes: muscle cell of A1-7 lateral transverse muscle 1 (5); abdominal 1 lateral transverse muscle 1 (3); abdominal 2 lateral transverse muscle 1 (4); abdominal 3 lateral transverse muscle 1 (4); abdominal 4 lateral transverse muscle 1 (4); abdominal 5 lateral transverse muscle 1 (4); abdominal 6 lateral transverse muscle 1 (4); abdominal 7 lateral transverse muscle 1 (4)

Genes whose perturbation gives this phenotype (1):
- form3 (formin 3): form3<F958> (larval stage) PMID:40084430

Further genes annotated to more specific terms (5):
- ap (apterous)
- cdm (cadmus)
- Dr (Drop)
- drl (derailed)
- insc (inscuteable)
